# FOXC2 (forkhead box C2)

Organism: Homo sapiens
Source: ChEA3 tissue library, other lower GI
Content: genes co-expressed with the factor in samples of this tissue

Co-expressed genes (300):
NKX2-2, FOXD3, XKR7, FIGNL2, TSPEAR, SIGLEC17P, ACTN3, PCBP2, AC213203.1, ACKR5, CADM3, MALL, AC093724.2, CTXN2, OR8T1P, ADRB3, HNRNPA1P7, NBPF7P, BMS1P21, SNX18P2, MYADML2, RP11-1223D19.2, HCG22, PRAC2, VPS11,
ANTXRL, FBP2, CYP4F23P, RP11-214K3.25, HNRNPA1P9, OR52V1P, RPL23AP1, MGAM2, FAM187B2P, CPSF1P1, PDXDC1, SLC6A21P, OR10Y1P, NBPF4, RP1-172N19.1, SLC25A24P2, LRRC77P, STRIP1, CHRNB2, AC114737.3, RP11-12A20.11, RP11-495P10.9, GLUD1P6, FAM74A3, ZBTB45P1,
AC027682.1, RP11-50E11.2, RP11-23J9.6, RP4-614O4.11, AC090958.5, ENPP7P2, CH17-478G19.2, ENPP7P7, RP11-402G3.5, SULT1A3, AC007228.8, RP13-210D15.9, ZBTB32, PAGE5, ST3GAL1P1, AC055876.1, BTG1P1, PPP1R2P1, CPLX3, UOX, PTMAP4, LILRP2, SNX18P26, SVIL2P, NBPF5P,
RP11-10K17.3, SEC16B, RPL23AP51, AKR1C8, TRGV4, RP11-885B4.2, HMGN2P27, TRBV11-1, TRBV11-3, CTC-479C5.6, CTD-2134P3.2, RP11-345F18.1, RBMY2TP, FMO2, RP11-100G15.12, PDZK1P1, CTD-2547E10.6, BP-2171C21.2, AC096579.13, IFNWP19, OR8B1P, CHRM1, RP11-481L19.3, RP11-481L19.2, KRT89P,
UBE2L2, SLC25A24P1, CCDC179, AC073464.7, RP11-141C7.2, GS1-600G8.4, RP11-690I21.3, TRBV27, MYH1, TMEM238L, PHB1P8, ATXN3L, AC130709.1, CEACAM20, RP5-1059H15.1, RP11-83J16.3, PGBD4P3, CTD-2012B7.1, RP11-586K12.13, AC073135.8, CICP6, RP11-440I14.4, RP11-756A22.7, HSFY2, PKD1L3,
RP5-937E21.8, RP11-343C2.9, HMGN2P35, RP11-1281K21.2, VENTXP6, RP11-123K3.4, TRGV3, HMGN2P20, LY6L, NBPF1, ENPP7P3, AC025263.3, XX-FW81066F1.2, RP11-576N17.3, ANTXRLP1, RP11-1221G12.2, AP003419.11, AC007389.1, MT1DP, CDRT15, RP11-382B18.5, RP11-508N22.9, RP11-15B24.3, OR6E1P, OR52H2P,
DNMT3L, PFN1P4, HNRNPA1P62, AC005779.2, RP11-369J21.13, OR5BK1P, PFN1P9, PFN1P3, AC010642.2, NME2P1, API5P2, MOXD2P, RP11-69H7.2, RP11-84A14.6, BMS1P7, NBPF6, AKR1C7P, GPR79P, MRPS6P2, RP11-303G3.6, IMPA1P1, RP11-454P7.3, RP11-128B16.5, RP11-64D22.5, PIK3R6,
RP11-141C7.5, CTC-250P20.2, SIGLEC6, AP002884.2, CSPG4P13, DEFB109D, SPTLC1P1, CDK5R2, GS1-259H13.13, AC010547.9, RPL23AP18, TRGV1, IGHVII-44-2, RP11-605P22.1, RAB44, UBE2Q2P6, ZNF839P1, ENPP7P4, HMGN2P47, RP11-403I13.9, TMEM247, HCG27, RP3-465N24.5, TRGV5, RP11-403F21.4,
ZNF705EP, CCDC196, RP11-215A19.2, RP11-403I13.4, OOSP1, RP11-505K9.4, ACSM4, RPSAP41, TRGV8, AL365273.1, OR5BA1P, AF011889.5, DEFB109B, BMS1P3, RP11-23J9.7, OR56B4, PFN1P6, MYH2, C5orf67, RP11-903H12.5, CDRT15P1, FUT4, KRTAP5-2, RBMY2EP, RP11-453E17.3,
AC007283.4, TCP10L3, RP11-212P7.1, RP11-433C9.3, CD99P1, RP11-403P17.5, KCNJ10, RP11-77K12.5, OR7E101P, RP11-727A23.8, RP11-250H24.2, AC092573.2, OR5BT1P, RPS9P1, RP11-262H14.11, PTCHD3P1, CDC50CP, RP5-875O13.7, HMGN2P28, SIGLEC22P, SERPINA15P, RPL23AP11, RBBP4P2, FAM238A, NIPA2P1,
CRHBP, AC005838.2, XXBAC-BPG181B23.6, RP11-157L3.6, OR2A1, RPS21P4, CASP1P2, AP1B1P1, ZNRF2P2, SKOR1, GREP1, NFATC3, TRGV2, SMURF2P1, AC243587.1, HMGN2P5, RP11-474N8.9, RP11-404P21.9, RP11-478C6.2, RP11-529I21.2, RP11-113K21.3, YTHDF3, TRAV8-3, GUSBP8, CALR4P,
TLX1, RP11-265D19.6, UBE2L4, HNRNPA1P17, PPP2R2D, RP11-425L10.1, RP11-236F9.2, BEND3P3, PDPK1, PRSS51, RP4-803A2.2, RP11-34H11.3, RP11-55J15.2, LMAN1L, IDSP1, AP005242.1, RP11-723O4.3, RNY4P13, IGKJ2, NUP210P3, IGKC, RP11-741G21.1, PARP4P3, ALX3, NLRP3P1
